Organism: Homo sapiens
Source: CellMarker 2.0
Tissue: Blood vessel
Condition: normal

Marker genes (1):
- PECAM1 (platelet and endothelial cell adhesion molecule 1): reported as CD31; experiment (PMID 35421379)

Cell type: Blood vessel cell, Blood vessel
Cell Ontology: CL:1000854
Papers: Humanized mice reveal a macrophage-enriched gene signature defining human lung tissue protection during SARS-CoV-2 infection. Cell reports 2022 (PMID 35421379)
